INSM2 (INSM transcriptional repressor 2)
Homo sapiens, ChEA3 tissue library, heart

Content: genes co-expressed with the factor in samples of this tissue

Co-expressed genes (300):
OR1X5P, RP11-1053O12.1, VN1R6P, DDX39AP1, RP11-662I13.1, RPL23AP68, GPR32P1, COX6CP12, RP11-191L9.5, SUMO2P2, CABP2, OR13F1, DNM1P38, AC074338.5, SAPCD2P2, HLA-Z, MORF4L1P7, PGAM1P13, S100A11P1, RP11-427E4.1, KRTAP12-4, RP11-160C18.4, AC006499.6, CDK2AP2P3, NOS2P1,
RP1-154J13.2, AC005559.3, KB-1073A2.1, DEFB125, RP11-630D6.1, RPL31P47, MTCL1P1, RP11-107C10.1, AC016696.1, SLC29A4P2, TEKTL1, OR2B4P, FUNDC2P3, PRSS3P1, RP1-272E8.2, SMIM11P1, OR2T12, RP11-175I17.6, RP11-240G22.1, SMPD4P2, BX682235.1, RP11-70K10.2, AC068831.17, AC110754.3, CTC-436K13.4,
RP11-782E2.2, AC092646.2, RP5-965K10.3, AC092568.1, RP3-422G23.4, KRTAP10-5, DHFRP2, RP11-268P4.2, RP11-738O11.9, HMGB3P19, OR5A1, RP1-276J11.3, RP11-1277H1.3, TRIM60P5Y, USP9YP20, RP11-508N22.6, RP3-363L9.1, RP11-542E6.3, OPN1MW3, VN1R8P, GTSF1L, CCNYL3, TRIM51HP, IGLCOR22-1, RP11-651J20.1,
AC006499.1, RP11-399L7.3, RP11-393B14.2, CTD-2089O24.2, AC009091.1, IGKV2OR2-10, IRX1P1, RP11-5P18.11, RP4-560B9.6, OR10H5, OR10J4, TRMT112P4, RP11-203F10.1, OR52E8, GS1-542M4.3, BICD1P1, RP11-420H19.2, Z84721.4, OR52S1P, ABITRAMP1, TRAV6, OR11I1P, RP11-56P9.11, RP11-401G5.1, RP11-554D15.2,
AC011233.2, NFU1P2, OR1D4, RP11-536C10.14, RP11-554D14.3, SERF1AP1, DPRXP7, AC006499.3, SETD6P1, AC062016.2, TCHHL1, RP11-793H4.1, RP11-220H4.6, GTF2IP2, PPP4R3C, ELOCP17, PRAMEF11, RP11-107C16.2, NEU2, OR8G7P, NKX1-1, OR5B15P, MSRB1P1, RP11-76N22.1, RP11-81B23.1,
OR51H1, AC011155.1, KB-288A10.19, AC007326.9, GRPEL2P2, RP11-1003J3.1, AKAP8P1, RP11-192I24.1, BTG3P1, GML, RP11-605F14.2, DUX4L31, RP4-724P12.2, GARS1P1, RP11-745A24.3, AC009237.4, AC018892.8, RP11-93H10.1, RP11-693I21.1, RP11-642E20.2, DUSP12P1, RP11-573M3.4, CT45A6, OR1X1P, HMGB1P36,
CYCSP53, TRDJ1, RP11-22C8.1, RP11-379K17.2, SDCBP2P1, RP11-474L11.3, MARK2P5, RP11-346C16.6, DEFB105A, OFD1P12Y, OR52E3P, IGHV3-36, RP11-432L12.1, AP001425.14, OR4A3P, OR4C45, AC012497.2, AC016908.1, ACE3P, AL591704.9, B3GNTL1P2, BOD1P2, BSNDP4, CA5AP1, CDY18P,
COTL1P1, CTC-661I16.2, CTD-3051L14.13, ELL2P2, FAM90A8, HMGN2P22, IGLV3-24, MTCYBP1, OR10X1, OR2P1P, OR2T2, OR4A13P, OR4C11, OR4K16P, OR51V1, OR52E2, OR7A15P, PRAMEF9, PYHIN5P, RARRES2P5, RNASE12, RP1-172B20.6, RP11-118E9.1, RP11-118G23.4, RP11-144A16.4,
RP11-149P14.1, RP11-163O19.1, RP11-219H23.1, RP11-21G20.4, RP11-32D4.1, RP11-346K17.3, RP11-432M8.15, RP11-467I20.5, RP11-528A4.3, RP11-56P9.10, RPL37P4, SLC16A14P1, TAS2R16, ELOCP24, TRAV11, TRIM64DP, UBE2V1P4, UBTFL7, USP9YP34, RP11-197P3.1, PRAMEF18, RP11-217F16.1, OR5BC1P, RP4-801G22.3, LCE6A,
MTND6P12, OR1E3, OR9Q2, RP11-218D6.3, RP11-955H22.4, RPS29P13, AC079395.1, RP5-1193P9.4, GRPEL2P1, RP11-234P3.2, PRYP1, CDCA4P3, SSU72P1, RP11-313I2.5, MKNK2P1, MRM3P2, RP11-72H11.1, MTCO1P29, OR3A4P, PABPC1P13, AC079325.5, ATP5MFP1, SUMO2P12, ARF1P3, RP3-359N14.1,
RP11-32A1.2, FKBP4P2, RP11-572H4.1, RP11-1217F2.21, RABEPKP1, RP11-163O19.16, KRTAP8-1, AC114812.5, RP11-344L13.1, RP11-665E10.3, RP11-573C10.1, OR2X1P, CYP2C58P, RP11-736G13.2, MTND4P25, TRBV6-7, OR5D17P, OR7A1P, RP11-382N13.6, AC063979.1, CRYGA, AC002069.6, RP11-1109M24.12, TRAJ29, RP11-274E7.1,
MS4A13, AC005033.6, FGFR3P6, LALBA, VN1R68P, BMI1P1, OR4D6, RP11-692C24.3, RP11-20B24.3, AC093787.1, SALL4P6, RSL24D1P9, RCBTB2P1, RP11-696N14.3, OR8C1P, OR7E103P, AC016727.3, RP11-575G13.3, OR52E4, RP11-753E22.2, RP4-604G5.3, OR4P1P, CRYGB, SOD1P1, AC092638.1
